Transcription factor: ZNF541 (zinc finger protein 541)
Species: Homo sapiens
Database: ChEA3 tissue library, ovary
Content: genes co-expressed with the factor in samples of this tissue

Co-expressed genes (300):
CDC42BPG, RAC1P5, ALG1L12P, AJ239321.3, MTND6P32, RP11-108M12.2, HIGD1AP9, RP11-109M19.4, MTND3P12, RP11-525E9.1, RP11-707O23.5, RP11-478C6.2, RP11-260A9.1, OR7E13P, UBE2L2, AC133965.1, CTC-512J12.7, TRBV24-1, RP11-1H15.1, AC093166.3, RP11-810F22.1, ATP5F1AP4, LYPLA2P3, PIN4P1, AC019185.2,
MYBPC2, KIF28P, TRAV24, RP11-39E3.5, AC003002.4, C3orf49, RP11-752P2.1, HMGXB4, OR52E4, RHEBP1, ARMH4, RP11-301M17.1, OR7A19P, ADAM20P1, RP11-259P15.4, RP11-397P13.6, TRIM26BP, RP11-588L15.1, ENTREP2, TRBV5-7, GCNT7, WASH4P, USP41P, MPPED2, TRBV16,
RP3-511B24.5, CTD-2555K7.3, CHRM4, TMEM81, AP000889.1, RP11-288H12.3, ANKRD19P, USP9YP3, PPM1AP1, CYP4F62P, RP11-298A10.1, RP11-758M4.3, SRMP2, RP11-157K17.5, ZNF670, H3P26, CIRSR, CTD-2301A4.3, FAM218A, MYF6, NAGK, DYNC1I2P1, SPDYE21, RP11-341D18.6, RP11-468H14.1,
AC008155.1, ICAM2, GAPDHP21, AC006262.11, TRBV15, CPEB4, KRT8P50, ARGFXP2, ZNF454, CCDC186, ZFP41, IGKV1OR9-2, RP11-12A20.6, FFAR1, RP11-322E11.1, ZNF833P, DUS2, SLC52A1, RP11-712B9.6, DLEU7, PCDHGA8, APELA, PVRIG2P, SLC67A1-AS, AZU1,
RP13-585F24.1, UBE2CP1, CDV3P1, RPS10P2, PRSS27, AL360294.1, DND1, RP5-890O15.3, LYAR, CIMAP1A, RAB17, GBP6, XXBAC-B562F10.11, PPP1R12B, RP11-144O23.8, TAS2R46, RP11-466F5.6, IGFL3, HLA-F, IRF4, RPS18P9, RP3-425P12.4, FMO5, AC011530.4, ITGA2B,
RP11-1236K1.8, RP11-133N21.7, ZNF365, DRC10, SPDYE3, KLHL32, PIBF1, RCC2P4, PROX2, UBE2V1P1, FUZ, ADAM33, RP1-102G20.2, CSTF1, SAXO5, RP13-580B18.2, CHD9, USP21, RP11-346E8.1, REP15, OR7E128P, PLA2G4E, PHB1P15, ATP7B, RP11-23E10.4,
PXMP4, CHSY1, NSUN2, TRBV7-4, TSPAN33, RP9P, KRT8P46, MAPKBP1, CSPG4P13, CTAGE15, RPS26P15, KDM6B, SCN4A, PNMA3, ELL3, RP11-351I21.6, EIF4BP7, KIAA0825, SHROOM4, CDC42P1, RP11-4K3__A.3, FAM90A20, RP11-809H16.3, FOXH1, LRRC31,
CACNB2, GYPA, RPL18AP7, ZNF799, RP11-1148O4.1, CDRT15P1, RP11-72B4.2, ZDHHC1, RP11-271K11.5, POPDC1, CIMAP2, CTD-2146O16.1, SPATA31D1, TXLNA, KRTAP9-6, ANKRD18EP, KRT17P1, POLR2A, C2orf92, TANGO2, SFXN2, LENG1, ADAMTS5, RP11-172F4.2, RPL31P20,
COL16A1, ITPK1, RP5-966M1.7, MECP2, BCL2L14, TP63, PTPN2P2, TDRD12, UGT8, IFT43, LA16C-60H5.7, ARHGEF34P, AC005752.10, RP3-472M2.2, FRG1GP, FAM197Y7, PDCL3P3, DASS-23B5.1, ADAMTS14, CSNK1E, VCPKMT, RP11-129B9.2, URAHP, BCS1L, RP11-228M15.1,
CLTCL1, SLC35E2A, RNF180, CC2D2A, SRGAP2B, NSUN5P1, FRG1CP, MYOZ1, OTOF, MKS1, P4HA3, CIB4, YRDCP2, STYX, PRR27, ZFP82, KHNYN, TEAD3, ATP8A2P2, YWHAZP4, AC004945.1, OPCML, TMEM91, EGFEM1P, BBS1,
RRP8, PHOSPHO2, TOGARAM1, CDIN1, AC111155.1, KLHL15, LRP4, PWP1, EVC, PHF2, ZXDC, ZNF415P1, KRT8P39, PNPLA1, C9orf153, HOXC5, CFAP300, CRIPTO3, POMGNT1, DBF4B, GPATCH2L, KRTAP5-7, GBF1, NBPF15, AP006285.1,
AP006285.2, PKMP3, RP3-407E4.3, FAM231B, SPINK7, STAG3L3, ACSM1, EPOR, BDKRB2, RTEL1, SLC9A7P1, PCDH1, TCEAL6, CHKB-CPT1B, RP11-815J4.7, DMBT1L1, HDAC1P1, SMIM31, FXYD7, TPM3P9, AC244489.1, PLD2, XPOTP1, FAM131B, SPACA3
